Golgi inheritance
Saccharomyces cerevisiae S288C, Gene Ontology annotations

The partitioning of Golgi apparatus between daughter cells at cell division.

Identifier: GO:0048313
Synonyms: Golgi apparatus inheritance; Golgi division; Golgi partitioning
Parent terms: is a Golgi organization; is a organelle inheritance
Child terms with annotated genes: Golgi distribution to daughter cells (2)
Aspect: biological process
Evidence codes: IGI genetic interaction; IMP mutant phenotype

Genes annotated directly (4):
- MYO2 (myosin 2): involved in, IMP PMID:11285273
- RET2 (coatomer subunit delta): acts upstream of or within, IGI with YPT11 PMID:18595704
- SEC8 (exocyst subunit SEC8): involved in, IMP PMID:15596717
- YPT11 (Rab family GTPase YPT11): involved in, IGI with RET2 PMID:18595704; IMP PMID:18595704
